TPCN2
Homo sapiens, miEAA, NPInter mature

microRNAs (12):
- hsa-miR-1226-3p
- hsa-miR-1266-5p
- hsa-miR-1292-5p
- hsa-miR-1299
- hsa-miR-138-2-3p
- hsa-miR-140-3p
- hsa-miR-1469
- hsa-miR-1915-3p
- hsa-miR-2355-5p
- hsa-miR-3065-3p
- hsa-miR-4299
- hsa-miR-875-3p
